ZNF117 human tf ARCHS4 coexpression
Homo sapiens, Enrichr library ARCHS4 TFs Coexp

Set type: genes whose expression correlates most with the named gene across public RNA-seq samples
Resource: http://amp.pharm.mssm.edu/archs4

Genes (299):
ABI2, AC011043.1, AC024560.3, AC073109.2, ADAMTSL3, AF131215.1, AGO3, AGO4, AGTPBP1, AKAP9, AL365202.1, ALPK1, AMN1, ANKRD10, ANKRD20A5P, ANKRD36, AP000769.1, APC, ARRDC3, ASB3, ASTN2, ATAD2B, ATF7IP, ATP5PDP4, ATRX,
BAZ2B, BLOC1S6, BMS1P1, BRWD1, BTF3L4, C18orf32, C2orf92, C9orf72, CBR4, CCDC122, CCDC14, CCDC144A, CCDC88A, CCDC90B, CCNJ, CCNT2, CCSER1, CD200, CEP162, CEP170, CEP97, CFAP69, CHD7, CHD9, CLN5,
COL24A1, CREB1, CSRNP3, CTD-2554C21.2, CXADR, CYP46A1, DAAM1, DCC, DDHD1, DISC1, DPY19L3, DYNAP, DYNC2H1, EFCAB3, EFHC1, ELAVL4, EPB41L4A, EPC1, ERV3-1, ESD, EVI5, FAM228B, FAM241A, FBXL20, FBXW12,
FCF1P2, FER, FIS1, FNBP1L, FOXG1, FRK, FSD1L, FSIP2, FZD3, GCA, GDPD1, GNG2, GPATCH2L, GPR137C, GSTA4, H3-3A, HDAC2, HNRNPA1P7, HNRNPDL, HSD17B7, HTN1, HYCC2, IFT81, ILDR2, INTU,
JAKMIP2, KANSL1L, KAT6A, KAT6B, KCNT2, KCNV1, KIDINS220, KLF12, KLHL24, KLHL7, KMT2E, KRABD5, L3MBTL1, LCORL, LDHAL6CP, LRRC49, LRRK2, MAGED4B, MAP1B, MAP2, MAPK8, MARCHF6, MARCHF7, MARCKS, MBD5,
MCTP2, MDM4, MED8, MEFV, METTL21EP, MGST3, MIPOL1, MKLN1, MLLT11, MMS22L, MORC4, MTND4P6, N4BP2, N4BP2L2, NAA10, NOPCHAP1, NPAP1, NREP, NSD3, NXNL2, ODF2L, OGA, ONECUT1, ORC4, PANK2,
PCDHB2, PCMTD1, PCNX4, PHIP, PIK3R3, PNISR, POU5F2, PPIP5K2, PPP1R2B, PRXL2A, PTBP2, PTMAP1, RANBP17, RBM12B, RBM4B, RCN2, RESF1, REV3L, RFX3, RICTOR, RIMKLB, RNPC3, RO60, RP1-229K20.5, RP11-1023L17.1,
RP11-1264N5.1, RP11-261B23.2, RP11-317B17.3, RP11-438E8.2, RP11-44F14.1, RP11-453N18.1, RP11-484L7.2, RP11-536C10.3, RP11-561O4.1, RP11-749H20.3, RP11-995C19.2, RP4-635E18.9, RP4-641G12.3, RPAP2, RPL23AP65, RPRD1A, RPS3P2, RPS5P2, RSPRY1, RUFY2, RUFY3, SANBR, SCLT1, SEPTIN14, SESTD1,
SETBP1, SETMAR, SF3B1, SFT2D2, SHOC1, SHPRH, SLC25A36, SMCHD1, SOX11, SOX4, SOX6, SRD5A1, SRGAP3, SSBP2, SSH2, ST8SIA2, STMN1, STX7, STXBP4, SYNE2, TAS2R1, TBC1D32, TCF4, TET1, TET2,
TEX35, TEX9, TIA1, TIGD1, TLR1, TMEM154, TMEM182, TMEM185A, TMEM212, TMSB15A, TOP2B, TOX3, TP53RK, TRAPPC3L, TRIM36, TTC3, TUBA1A, TUBB2B, TULP4, TUT4, UBE2E3, UBE2Q2P2, UGGT2, ULK4P1, USP15,
USP33, USP47, USP49, VPS13B, VPS8, WDPCP, WDR48, WNK3, WSB1, WTAP, XKR6, ZBED5, ZBTB37, ZDHHC15, ZNF138, ZNF232, ZNF254, ZNF260, ZNF271P, ZNF280C, ZNF292, ZNF300, ZNF33A, ZNF37BP, ZNF43,
ZNF431, ZNF471, ZNF480, ZNF493, ZNF518A, ZNF519, ZNF549, ZNF562, ZNF568, ZNF585A, ZNF621, ZNF626, ZNF708, ZNF714, ZNF737, ZNF738, ZNF780A, ZNF780B, ZNF793, ZNF84, ZNF878, ZNF891, ZNF91, ZSCAN30
